Organism: Xenopus laevis
Source: Alliance of Genome Resources disease annotations
Evidence codes: IEA electronic annotation

Associated genes (2):
- kdm6b.L (lysine (K)-specific demethylase 6B L homeolog): implicated via orthology, IEA based on KDM6B (Hsa)
- kdm6b.S (lysine (K)-specific demethylase 6B S homeolog): implicated via orthology, IEA based on KDM6B (Hsa)

Disease: Stolerman neurodevelopmental syndrome
A syndrome that is characterized by developmental delay, often with motor and speech delay, mildly impaired intellectual development (in most patients), learning difficulties, and behavioral abnormalities, including autism spectrum disorder and that has material basis in heterozygous mutation in the KDM6B gene on chromosome 17p13.
Identifier: DOID:0081443
Synonyms: KDM6B-RELATED CONDITION; KDM6B-RELATED DISORDERS; NEDCFSA; NEDSST; Neurodevelopmental Disorder with Coarse Facies and Mild Distal Skeletal Abnormalities
Parent terms: is a syndrome; is a Facies; is a Neurodevelopmental Disorders; is a Musculoskeletal Abnormalities
